# PD183269

Organism: Homo sapiens
Source: Probes & Drugs

Targets (7):
- GRIN3B (glutamate ionotropic receptor NMDA type subunit 3B): biochemical pActivity 7.1
- GRIN2B (glutamate ionotropic receptor NMDA type subunit 2B): biochemical pActivity 7.1
- GRIN3A (glutamate ionotropic receptor NMDA type subunit 3A): biochemical pActivity 7.1
- GRIN1 (glutamate ionotropic receptor NMDA type subunit 1): biochemical pActivity 7.1
- GRIN2A (glutamate ionotropic receptor NMDA type subunit 2A): biochemical pActivity 7.1
- GRIN2D (glutamate ionotropic receptor NMDA type subunit 2D): biochemical pActivity 7.1
- GRIN2C (glutamate ionotropic receptor NMDA type subunit 2C): biochemical pActivity 7.1
